microRNA set: SUV39H1
Species: Homo sapiens
Database: miEAA, NPInter mature

microRNAs (8):
- hsa-miR-331-3p
- hsa-miR-4265
- hsa-miR-4296
- hsa-miR-4297
- hsa-miR-4322
- hsa-miR-4330
- hsa-miR-615-3p
- hsa-miR-663b
